# acylglycerol metabolic process

Organism: Homo sapiens
Source: Harmonizome dataset GO Biological Process Annotations 2023
Set type: biological process
Association: gene-biological process associations from curated gene annotations
Measurement: association by literature curation

The chemical reactions and pathways involving acylglycerol, any mono-, di- or triester of glycerol with (one or more) fatty acids. (Gene Ontology, GO_0006639)

Genes (42):
ABHD12, ABHD2, ABHD6, APOA2, APOA5, APOBR, APOC1, APOC3, APOE, APOH, AWAT2, CAV1, CAV3, CETP, DGAT1, DGAT2, DGAT2L6, DGKA, DGKB, DGKD, DGKE, DGKG, DGKH, DGKI, DGKK,
DGKQ, DGKZ, GALK2, GCK, GK3, GK5, LCP1, LIPF, LMF1, LYPLA2, MGLL, PGS1, PLAAT3, PNLIPRP2, PNPLA2, PNPLA3, SEL1L

Link: http://amigo.geneontology.org/amigo/term/GO_0006639
